Gene set: REACTOME_GLUCAGON_SIGNALING_IN_METABOLIC_REGULATION
Species: Mus musculus
Database: MSigDB 2026.2.Mm, Reactome pathways
Description: Glucagon signaling in metabolic regulation
Exact source: R-MMU-163359

Members (7):
Gcg Gcgr Prkaca Prkacb Prkar1a Prkar1b Prkar2b
